Organism: Homo sapiens
Source: Enrichr library Jensen COMPARTMENTS
Set type: proteins located in a subcellular compartment
Resource: http://compartments.jensenlab.org/

Genes (21):
- ARCN1 (archain 1 coat protein complex I subunit delta)
- ARF1 (ARF GTPase 1)
- COPA (coat protein complex I subunit alpha)
- COPB1 (coat protein complex I subunit beta 1)
- COPB2 (coat protein complex I subunit beta 2)
- COPE (coat protein complex I subunit epsilon)
- COPG1 (coat protein complex I subunit gamma 1)
- COPG2 (coat protein complex I subunit gamma 2)
- COPZ1 (coat protein complex I subunit zeta 1)
- COPZ2 (coat protein complex I subunit zeta 2)
- DIPK2A (divergent protein kinase domain 2A)
- KDELR1 (KDEL endoplasmic reticulum protein retention receptor 1)
- PACS1 (phosphofurin acidic cluster sorting protein 1)
- PACSIN1 (protein kinase C and casein kinase substrate in neurons 1)
- SCYL1 (SCY1 like pseudokinase 1)
- TMED10 (transmembrane p24 trafficking protein 10)
- TMED2 (transmembrane p24 trafficking protein 2)
- TMED3 (transmembrane p24 trafficking protein 3)
- TMED7 (transmembrane p24 trafficking protein 7)
- VMA12 (vacuolar ATPase assembly factor VMA12)
- VMA22 (vacuolar ATPase assembly factor VMA22)

Gene list: COPI-coated vesicle
